ADIPOR2 (Homo sapiens): relations recorded in MSigDB transcription factor motif sets

ADIPOR2 has its expression controlled by GTF2A1; GTF2A2; PAX4.